Organism: Xenopus tropicalis
Source: Gene Ontology annotations
Aspect: biological process
Evidence codes: IBA biological aspect of ancestor; IEA electronic annotation; ISS sequence or structural similarity

Genes annotated directly (4):
- slc17a7 (solute carrier family 17 (vesicular glutamate transporter), member 7): acts upstream of or within, ISS
- slc20a2: acts upstream of or within, IEA
- xpr1 (xenotropic and polytropic retrovirus receptor 1): involved in, IBA
- slc20a1 (solute carrier family 20 member 1): acts upstream of or within, IEA

Further genes annotated to more specific terms (8):
ankh cd151 slc25a3 slc34a2 slc34a3 slc37a1 slc37a2 slc37a4

GO term: phosphate ion transport
The directed movement of phosphate ions into, out of or within a cell, or between cells, by means of some agent such as a transporter or pore.
Identifier: GO:0006817
Parent terms: is a inorganic anion transport
Child terms with annotated genes: phosphate ion transmembrane transport (9); sodium-dependent phosphate transport (3)
